# Laryngeal Neoplasms

Organism: Homo sapiens
Source: Harmonizome dataset HuGE Navigator Gene-Phenotype Associations
Set type: phenotype
Association: gene-phenotype associations by automated GWAS curation
Measurement: genetic association by text-mining

Genes (114):
ALDH2 KRAS HIF1A MTR LTBP1 XPC FANCG XPA MTHFD1 TGFBR2 RECQL5 TNF MRE11 WRAP53 MTHFR CYP2D6 UGT1A7 CYP2C9 TP53 CHEK2 CYP3A5 ERCC5 ANKK1 CCND1 MGMT
TNFAIP2 LIG3 CAPN10 CTNNA3 OGG1 GSTM1 CYP2E1 POLB DELEC1 NAT1 FHIT MMP2 GSTM3 PTGS2 UGT1A10 SULT1A1 FAS ADH7 TGFB1 CDKN2A CYP2A6 KIR3DL1 HYKK FASLG TYMS
GSTT2 CYP3A4 ERCC6 CXCL8 NAT2 VEGFA NQO1 EGFR IL6 KDM4C CYP1A2 XRCC3 CTNNA2 GSTP1 MPO KIR2DS4 CDH11 BCL2 CDH2 ERBB2 CYP2A13 PCNA CXCL12 XRCC2 CLPTM1L
CYP2C8 CDH1 RAD50 XRCC1 ITGA3 CYP1B1 GSTA2 IL10 MUS81 CYP2C19 ERCC3 HLA-DRB1 CTNNB1 CCR5 ERCC2 MMP1 AHR CYP1A1 GSTT1 LZTS1 GJB5 EPHX1 DRD2 ADH1B ADH1C
MDM2 CDKN1A CHRNA5 ERCC1 APEX1 IL1B RAD23B NBN DLEC1 COMT ERCC4 SOD2 IL1R1 GNAS
